Disease: primary pigmented nodular adrenocortical disease
Species: Mus musculus
Database: Alliance of Genome Resources disease annotations
Description: An adrenal cortex disease characterized by small to normal sized adrenal glands containing multiple small cortical pigmented nodules.
Identifier: DOID:0060280
Synonyms: PPNAD
Parent terms: is a adrenal cortex disease
Child terms with annotated genes: primary pigmented nodular adrenocortical disease 1 (1); primary pigmented nodular adrenocortical disease 2 (1); primary pigmented nodular adrenocortical disease 3 (1); primary pigmented nodular adrenocortical disease 4 (1)
Evidence codes: TAS traceable author statement

Associated genes (1):
- Prkar1a (protein kinase, cAMP dependent regulatory, type I, alpha): implicated, TAS (Prkar1a<tm1Lsk>) PMID:20548949

Further genes annotated to more specific terms (3):
- Pde11a (phosphodiesterase 11A)
- Pde8b (phosphodiesterase 8B)
- Prkaca (protein kinase, cAMP dependent, catalytic, alpha)
